Organism: Homo sapiens
Source: Rat Genome Database disease ontology annotations
Evidence codes: IAGP association of genotype and phenotype

Genes annotated directly (1):
- LEMD3 (LEM domain containing 3): IAGP from ClinVar PMID:12749062; IAGP from ClinVar PMID:15489854

Disease: Melorheostosis with Osteopoikilosis
Identifier: DOID:9005750
Parent terms: is a Osteopoikilosis; is a melorheostosis
